Organism: Homo sapiens
Source: Probes & Drugs

Targets (4):
- ADRA1A (adrenoceptor alpha 1A): cellular pActivity 4.85
- ADRA2A (adrenoceptor alpha 2A): biochemical pActivity 5.46
- PDE4A (phosphodiesterase 4A): biochemical pActivity 4.59
- STMN4 (stathmin 4): antagonist

Compound: LOMUSTINE
